microRNA set: SMOC1
Species: Homo sapiens
Database: miEAA, miRTarBase mature

microRNAs (79):
- hsa-miR-495-3p
- hsa-miR-301a-3p
- hsa-miR-4295
- hsa-miR-4439
- hsa-miR-6130
- hsa-miR-519c-3p
- hsa-miR-130a-3p
- hsa-miR-3118
- hsa-miR-623
- hsa-miR-1226-5p
- hsa-miR-3689e
- hsa-miR-5590-3p
- hsa-miR-301b-3p
- hsa-miR-19a-3p
- hsa-miR-6133
- hsa-miR-4761-5p
- hsa-miR-6822-5p
- hsa-miR-519a-3p
- hsa-miR-4755-5p
- hsa-miR-519d-3p
- hsa-miR-3666
- hsa-miR-548az-5p
- hsa-miR-6730-3p
- hsa-miR-4510
- hsa-miR-6832-3p
- hsa-miR-6793-3p
- hsa-miR-454-3p
- hsa-miR-142-5p
- hsa-miR-888-3p
- hsa-miR-5582-3p
- hsa-miR-3689b-5p
- hsa-miR-17-5p
- hsa-miR-5006-3p
- hsa-miR-4513
- hsa-miR-4679
- hsa-miR-188-3p
- hsa-miR-3126-5p
- hsa-miR-361-3p
- hsa-miR-6855-3p
- hsa-miR-548n
- hsa-miR-6735-3p
- hsa-miR-3124-3p
- hsa-miR-5584-3p
- hsa-miR-6507-3p
- hsa-miR-106a-5p
- hsa-miR-526b-3p
- hsa-miR-519b-3p
- hsa-miR-6734-5p
- hsa-miR-6857-3p
- hsa-miR-4446-5p
- hsa-miR-6875-5p
- hsa-miR-3156-3p
- hsa-miR-500b-3p
- hsa-miR-1260b
- hsa-miR-134-5p
- hsa-miR-3136-5p
- hsa-miR-6875-3p
- hsa-miR-204-5p
- hsa-miR-106b-5p
- hsa-miR-6750-5p
- hsa-miR-93-5p
- hsa-miR-130b-3p
- hsa-miR-6830-3p
- hsa-miR-211-5p
- hsa-miR-6129
- hsa-miR-1306-5p
- hsa-miR-19b-3p
- hsa-miR-6811-3p
- hsa-miR-1264
- hsa-miR-548t-5p
- hsa-miR-4650-5p
- hsa-miR-4477a
- hsa-miR-624-3p
- hsa-miR-3689f
- hsa-miR-6834-5p
- hsa-miR-20b-5p
- hsa-miR-20a-5p
- hsa-miR-6127
- hsa-miR-3689a-5p
